ZNF287 (zinc finger protein 287)
Homo sapiens, ChEA3 tissue library, upper GI

Content: genes co-expressed with the factor in samples of this tissue

Co-expressed genes (300):
CCR7, PHB1P20, RP11-692C23.1, RP11-12K11.1, RP11-651K21.1, KB-1562D12.2, AC098592.7, RPSAP39, OR56A5, YWHAQP7, RBM22P4, DNAJC19P7, MED28P8, AC005042.2, NCAPGP2, GRAMD4P7, AC005776.1, ELOVL3, RP11-113C12.2, ATP8A2P1, HSPE1P27, PMS2P9, RP11-478C6.6, AC015688.3, KBTBD11-OT1,
UBE2V1P1, RP5-1106E3.1, BMPR1A, BATF, CTA-253N17.1, RP4-799P18.5, FNTA, RPL31P57, ALKAL1, PDCD2L, RP11-34P1.2, RP11-411B10.4, SLC25A35, VPS50, HMGB1P35, AC090286.2, RP4-785G19.2, RP11-255H23.2, HYAL3, ART5, IFT122, GPAM, RP3-334F4.2, COLEC11, SSX7,
RNF6, RP4-765C7.2, RP11-685B14.1, GCHFR, RAB4B, RGPD4, RMI2, KRT18P59, HNRNPA3P11, RP11-58A11.2, RPSAP18, RP1-13D10.3, UBE2NL, IGFL4, NANOGNBP2, RP11-561N12.6, PPIA, PMEL, CUTC, RAB28P3, APOM, ZNF204P, IPO8P1, RAB28P2, CCDC188,
CAGE1, ALDOAP1, RP11-401E9.3, HNRNPA1P5, RP11-120J4.1, RPL23AP73, CCDC110, MFSD1P1, RP11-112N23.1, WDR64, SLC6A5, DORIP1, RP11-745A24.1, KGD4, CYP3A51P, IRS4, DOK3, RDM1, HS3ST2, THRSP, RWDD4P2, WDR53, MTND4LP1, PTER, SMAP1,
RP13-650G11.1, EEF1A1P4, RP11-357K9.2, RP4-657E11.10, RP11-1099M24.7, ZNF658B, TIGD4, TM6SF1, RPL23AP58, RP11-307E17.11, NOD2, DEK, TCP11, ITGB1P1, HSPB1P2, FAM13B, ABCB10, MIPEP, DHRS4L1, RPL37P3, RP3-382I10.7, ETV7, STAG3L4, DDIT3, SAMD12,
ZNF250, B4GALT6, KCTD2, ZDHHC12, CUL7, AC105052.1, DIP2C-AS1, NACA3P, ATE1OSP, TPT1P9, TSBP1, FAM197Y7, RPS10P16, MYCBP, C1orf226, TVP23B, ZFP62, FAM197Y3, RASAL2, ZNF223, C1QTNF9B, RPL9P25, PTDSS1, LINS1, RP11-84H6.1,
CIDEB, PPM1F, ERP27, GJA4, CRYM, SPINK13, TAS2R12P, FTH1P23, COPRS, H4C1, RP11-402J6.3, TRMT1L, GUCY1B2, KCNT2, NRBF2, ZNF524, TRIM44, HSD11B1, C6orf52, TRAPPC13, GEN1, MTPAP, SHPK, MPHOSPH8, SMAGP,
NSUN7, ARHGAP40, PPCS, KCND2, CDC7, CYP4F62P, PLEKHN1, RUSC2, NSUN5P2, PCP4L1, CLPTM1L, PPIG, PIWIL4, CTD-2510F5.6, ATP11C, CAMK4, COMMD2, G3BP2, RP11-667M19.9, TLCD1, ACTG1P9, RNF112, SERBP1, RPS20P21, TBC1D22B,
CA4, CHIC1, MGST1, RP11-934B9.3, PIGV, LRP2BP, DCDC2C, SLC39A2, RP3-486I3.4, KCNK1, PDCL3P5, KCNE5, EXOSC5, PRMT2IP, COMMD4, CCL25, ZMYND8, GOT1, DUSP8, MMP16, HOXD8, RPL17P49, NPM1P50, LY6G6C, CCDC91,
TOPBP1, SNX3, OXNAD1, TTC14, TFB1M, LRRC47, PPP1R7, REEP3, LEFTY2, FGF7, PDGFC, AFG3L1P, RP11-302B13.1, GDPD2, ATP2B1, HNRNPUL1, SMIM7, RP11-631M21.7, CCDC60, PAPOLG, SETP21, TPMTP1, SMG6, KCNMB2, SELENOT,
KRT17P7, AMT, MSC, CISD3, HSP90AB7P, AKIRIN1, AR, AC241377.1, ZIK1P1, BNC2, MFNG, LRRC58, BTF3L4, RP4-539M6.19, FMC1-LUC7L2, HNRNPA1P23, PRR29, RP11-157L3.11, GP6, AC005300.5, GLRX, LRRC3, ENDOD1, HIRIP3, TOX2,
LUC7L, RPS3AP29, PPP1R3E, SGTB, WWTR1, SMG8, HNRNPD, HGH1, RP11-231P20.6, RAD21L1, RP11-422P24.9, UBE2V1P2, NECAB1, TNFSF10, ADSS2, MTND1P9, VWA1, APLN, RAB13, RP11-401L13.4, MITD1, EPB41, PRIMPOL, RWDD4, DDOST
